Organism: Homo sapiens
Source: DisGeNET, all sources
Class: Disease or Syndrome

Score 0.3 or more (1):
PNPLA2

Score below 0.1, mostly text-mined (5):
- ABHD5 (abhydrolase domain containing 5, lysophosphatidic acid acyltransferase)
- ETFA (electron transfer flavoprotein subunit alpha)
- ETFB (electron transfer flavoprotein subunit beta)
- ETFDH (electron transfer flavoprotein dehydrogenase)
- SLC22A5 (solute carrier family 22 member 5)

Disease: Neutral Lipid Storage Disease with Myopathy
UMLS: C1853136
